Organism: Mus musculus
Source: Alliance of Genome Resources disease annotations
Evidence codes: IEA electronic annotation

Associated genes (1):
- Mcm10 (minichromosome maintenance 10 replication initiation factor): implicated via orthology, IEA based on MCM10 (Hsa)

Disease: immunodeficiency 80
A primary immunodeficiency disease that is characterized by variable manifestations and that has material basis in compound heterozygous mutation in the MCM10 gene on chromosome 10p13.
Identifier: DOID:0061051
Synonyms: IMD80; immunodeficiency 80 with or without cautosomal recessive inheritancediomyopathy; immunodeficiency-80 with or without congenital cardiomyopathy; MCM10 deficiency
Parent terms: is a autosomal recessive disease; is a primary immunodeficiency disease
